negative regulation of transcription regulatory region DNA binding
Homo sapiens, Harmonizome dataset GO Biological Process Annotations 2025

Any process that stops, prevents or reduces the frequency, rate or extent of transcription regulatory region DNA binding. (Gene Ontology, GO_2000678)

Link: http://amigo.geneontology.org/amigo/term/GO:2000678
Set type: biological process
Association: gene-biological process associations from curated gene annotations
Measurement: association by literature curation

Genes (8):
HEY2, MAD2L2, SOX11, ZNF593, PSEN1, ZNF675, GATA1, HAND1
